Organism: Homo sapiens
Source: Rat Genome Database disease ontology annotations
Evidence codes: IAGP association of genotype and phenotype

Genes annotated directly (37):
- CHD7 (chromodomain helicase DNA binding protein 7): IAGP from ClinVar PMID:25741868
- PTPN11 (protein tyrosine phosphatase non-receptor type 11): IAGP from ClinVar PMID:11704759
- FGD1 (FYVE, RhoGEF and PH domain containing 1): IAGP from ClinVar PMID:11093277; IAGP from ClinVar PMID:19261807
- F11 (coagulation factor XI): IAGP from ClinVar PMID:15026311
- SETD5 (SET domain containing 5): IAGP from ClinVar PMID:24680889
- LRBA (LPS responsive beige-like anchor protein): IAGP from ClinVar PMID:25741868
- DNM1 (dynamin 1): IAGP from ClinVar PMID:17636067
- IFT54 (intraflagellar transport 54): IAGP from ClinVar PMID:25741868
- SYN1 (synapsin I): IAGP from ClinVar PMID:15071120
- TRPM4 (transient receptor potential cation channel subfamily M member 4): IAGP from ClinVar PMID:21887725
- ADNP (activity dependent neuroprotector homeobox): IAGP from ClinVar PMID:24531329
- POLG (DNA polymerase gamma, catalytic subunit): IAGP from ClinVar PMID:26467025
- BUB1B (BUB1 mitotic checkpoint serine/threonine kinase B): IAGP from ClinVar PMID:25741868
- KMT2A (lysine methyltransferase 2A): IAGP from ClinVar PMID:25741868
- EPG5 (ectopic P-granules 5 autophagy tethering factor): IAGP from ClinVar PMID:25741868
- KRAS (KRas proto-oncogene, GTPase): IAGP from ClinVar; IAGP from ClinVar PMID:26854235
- USH2A (usherin): IAGP from ClinVar PMID:25741868
- MAPK8IP3 (mitogen-activated protein kinase 8 interacting protein 3): IAGP from ClinVar PMID:25741868
- SURF1 (SURF1 cytochrome c oxidase assembly factor): IAGP from ClinVar PMID:28492532
- FBN2 (fibrillin 2): IAGP from ClinVar PMID:28492532
- ASXL3 (ASXL transcriptional regulator 3): IAGP from ClinVar PMID:25741868
- GBE1 (1,4-alpha-glucan branching enzyme 1): IAGP from ClinVar PMID:25741868
- PGM1 (phosphoglucomutase 1): IAGP from ClinVar PMID:19625727
- KCNQ1 (potassium voltage-gated channel subfamily Q member 1): IAGP from ClinVar PMID:12205790
- TRPS1 (transcriptional repressor GATA binding 1): IAGP from ClinVar PMID:11112658
- PYROXD1 (pyridine nucleotide-disulphide oxidoreductase domain 1): IAGP from ClinVar PMID:25741868
- MED13L (mediator complex subunit 13L): IAGP from ClinVar PMID:25741868
- GABBR2 (gamma-aminobutyric acid type B receptor subunit 2): IAGP from ClinVar PMID:28492532
- FAT4 (FAT atypical cadherin 4): IAGP from ClinVar PMID:25741868
- SUCLA2 (succinate-CoA ligase ADP-forming subunit beta): IAGP from ClinVar PMID:28492532
- LMNA (lamin A/C): IAGP from ClinVar PMID:10080180
- POLR3B (RNA polymerase III subunit B): IAGP from ClinVar PMID:22036172
- WDR35 (WD repeat domain 35): IAGP from ClinVar PMID:25741868
- SACS (sacsin molecular chaperone): IAGP from ClinVar PMID:18465152
- TP63 (tumor protein p63): IAGP from ClinVar PMID:10535733
- PLA2G6 (phospholipase A2 group VI): IAGP from ClinVar PMID:18414213
- HIBCH (3-hydroxyisobutyryl-CoA hydrolase): IAGP from ClinVar PMID:17160907

Genes annotated directly: IAGP from ClinVar (19):
CBL, CREBBP, DDX3X, DYRK1A, EFTUD2, EP300, FLNA, GRIN2B, KDM5B, MBD5, MYCN, NEXMIF, PCNX2, RAC1, RELN, STAG2, TAF1, TCF20, TRIO

Disease: Heart Murmurs
Heart sounds caused by vibrations resulting from the flow of blood through the heart. Heart murmurs can be examined by HEART AUSCULTATION, and analyzed by their intensity (6 grades), duration, timing (systolic, diastolic, or continuous), location, transmission, and quality (musical, vibratory, blowing, etc).
Identifier: DOID:9002134
Synonyms: Cardiac Murmur; Cardiac Murmurs; Diastolic Murmur; Diastolic Murmurs; Heart Murmur; Innocent Murmur
Parent terms: is a Signs and Symptoms
